Organism: Mus musculus
Source: Alliance of Genome Resources disease annotations
Evidence codes: IEA electronic annotation

Associated genes (1):
- Ubap1l (ubiquitin-associated protein 1-like): implicated via orthology, IEA based on UBAP1L (Hsa)

Disease: Zeitz-Han retinal dystrophy
A retinal degeneration that is characterized by a variable retinal phenotypes, predominantly described as rod-cone dystrophy with some patients clinically diagnosed as having retinitis pigmentosa, but also including cases of cone-rod and cone dystrophy and that has material basis in homozygous or compound heterozygous mutation in the ubiquitin-associated protein (UBAP1L) gene on chromosome 15q22.
Identifier: DOID:0081462
Synonyms: RETINAL DYSTROPHY, ZEITZ-HAN TYPE
Parent terms: is a retinal degeneration
